Organism: Homo sapiens
Source: Human Phenotype Ontology gene annotations

Genes with this phenotype in their diseases (71):
- AKT1 (AKT serine/threonine kinase 1): Meningioma (ORPHA:2495, frequent)
- ANOS1 (anosmin 1): hypogonadotropic hypogonadism 1 with or without anosmia (OMIM:308700, 2/2)
- ATG4D (autophagy related 4D cysteine peptidase): spermatogenic failure 101 (OMIM:621269, 1/1)
- B4GALNT1 (beta-1,4-N-acetyl-galactosaminyltransferase 1): Autosomal recessive spastic paraplegia type 26 (ORPHA:101006, very rare); hereditary spastic paraplegia 26 (OMIM:609195, 3/13)
- BAP1 (BRCA1 associated deubiquitinase 1): Meningioma (ORPHA:2495, frequent)
- BMP6 (bone morphogenetic protein 6): Symptomatic form of HFE-related hemochromatosis (ORPHA:465508, occasional)
- CHD7 (chromodomain helicase DNA binding protein 7): Normosmic congenital hypogonadotropic hypogonadism (ORPHA:432, very frequent)
- CPE (carboxypeptidase E): BDV syndrome (OMIM:619326, 1/1)
- CYB5A (cytochrome b5 type A): 46,XY difference of sex development due to isolated 17,20-lyase deficiency (ORPHA:90796, very frequent)
- CYP17A1 (cytochrome P450 family 17 subfamily A member 1): 46,XY difference of sex development due to isolated 17,20-lyase deficiency (ORPHA:90796, very frequent); Congenital adrenal hyperplasia due to 17-alpha-hydroxylase deficiency (ORPHA:90793, very frequent)
- CYP19A1 (cytochrome P450 family 19 subfamily A member 1): Aromatase excess syndrome (ORPHA:178345, occasional)
- DCAF17 (DDB1 and CUL4 associated factor 17): Woodhouse-Sakati syndrome (ORPHA:3464, very frequent); Woodhouse-Sakati syndrome (OMIM:241080)
- DHH (desert hedgehog signaling molecule): 46,XY gonadal dysgenesis-motor and sensory neuropathy syndrome (ORPHA:168563, very frequent)
- DHX37 (DEAH-box helicase 37): 46,XY sex reversal 11 (OMIM:273250); 46,XY partial gonadal dysgenesis (ORPHA:251510, very frequent)
- DMXL2 (Dmx like 2): Polyendocrine-polyneuropathy syndrome (ORPHA:453533, frequent)
- DUSP6 (dual specificity phosphatase 6): Normosmic congenital hypogonadotropic hypogonadism (ORPHA:432, very frequent)
- EMX2 (empty spiracles homeobox 2): Normosmic congenital hypogonadotropic hypogonadism (ORPHA:432, very frequent)
- FANCM (FA complementation group M): spermatogenic failure 28 (OMIM:618086, 1/3)
- FEZF1 (FEZ family zinc finger 1): hypogonadotropic hypogonadism 22 with or without anosmia (OMIM:616030, 2/2)
- FGD1 (FYVE, RhoGEF and PH domain containing 1): Aarskog-Scott syndrome, X-linked (OMIM:305400, 1/1)
- FGF17 (fibroblast growth factor 17): Normosmic congenital hypogonadotropic hypogonadism (ORPHA:432, very frequent)
- FGF8 (fibroblast growth factor 8): Normosmic congenital hypogonadotropic hypogonadism (ORPHA:432, very frequent)
- FGFR1 (fibroblast growth factor receptor 1): Normosmic congenital hypogonadotropic hypogonadism (ORPHA:432, very frequent)
- FSHB (follicle stimulating hormone subunit beta): Isolated follicle stimulating hormone deficiency (ORPHA:52901, very frequent)
- GATA4 (GATA binding protein 4): 46,XY partial gonadal dysgenesis (ORPHA:251510, very frequent)
- GCNA (germ cell nuclear acidic peptidase): spermatogenic failure, X-linked, 4 (OMIM:301077, 3/7)
- GNRH1 (gonadotropin releasing hormone 1): Normosmic congenital hypogonadotropic hypogonadism (ORPHA:432, very frequent); hypogonadotropic hypogonadism 12 with or without anosmia (OMIM:614841)
- GNRHR (gonadotropin releasing hormone receptor): Normosmic congenital hypogonadotropic hypogonadism (ORPHA:432, very frequent)
- HFE (homeostatic iron regulator): Symptomatic form of HFE-related hemochromatosis (ORPHA:465508, occasional)
- HS6ST1 (heparan sulfate 6-O-sulfotransferase 1): Normosmic congenital hypogonadotropic hypogonadism (ORPHA:432, very frequent)
- HSD3B2 (hydroxy-delta-5-steroid dehydrogenase, 3 beta- and steroid delta-isomerase 2): Congenital adrenal hyperplasia due to 3-beta-hydroxysteroid dehydrogenase deficiency (ORPHA:90791, frequent)
- KISS1 (KiSS-1 metastasis suppressor): Normosmic congenital hypogonadotropic hypogonadism (ORPHA:432, very frequent)
- KISS1R (KISS1 receptor): Normosmic congenital hypogonadotropic hypogonadism (ORPHA:432, very frequent)
- LEP (leptin): Obesity due to congenital leptin deficiency (ORPHA:66628, very frequent)
- LEPR (leptin receptor): Obesity due to leptin receptor gene deficiency (ORPHA:179494, very frequent)
- LGR4 (leucine rich repeat containing G protein-coupled receptor 4): delayed puberty, self-limited (OMIM:619613)
- LHB (luteinizing hormone subunit beta): hypogonadotropic hypogonadism 23 with or without anosmia (OMIM:228300, 4/4)
- MAB21L1 (mab-21 like 1): Cerebello-oculo-facio-genital syndrome (ORPHA:495875, occasional)
- MAP3K1 (mitogen-activated protein kinase kinase kinase 1): 46,XY partial gonadal dysgenesis (ORPHA:251510, very frequent)
- NDNF (neuron derived neurotrophic factor): hypogonadotropic hypogonadism 25 with anosmia (OMIM:618841, 3/3)
- NF2 (NF2, moesin-ezrin-radixin like (MERLIN) tumor suppressor): Meningioma (ORPHA:2495, frequent)
- NHLH2 (nescient helix-loop-helix 2): Normosmic congenital hypogonadotropic hypogonadism (ORPHA:432, very frequent)
- NR0B1 (nuclear receptor subfamily 0 group B member 1): X-linked adrenal hypoplasia congenita (ORPHA:95702, frequent); 46,XY partial gonadal dysgenesis (ORPHA:251510, very frequent)
- NR5A1 (nuclear receptor subfamily 5 group A member 1): 46,XY partial gonadal dysgenesis (ORPHA:251510, very frequent)
- NSMF (NMDA receptor synaptonuclear signaling and neuronal migration factor): Normosmic congenital hypogonadotropic hypogonadism (ORPHA:432, very frequent)
- PDGFB (platelet derived growth factor subunit B): Meningioma (ORPHA:2495, frequent)
- PIK3CA (phosphatidylinositol-4,5-bisphosphate 3-kinase catalytic subunit alpha): Meningioma (ORPHA:2495, frequent)
- PNPLA6 (patatin like domain 6, lysophospholipase): Boucher-Neuhauser syndrome (OMIM:215470, 1/1)
- POLA1 (DNA polymerase alpha 1, catalytic subunit): X-linked intellectual disability, Van Esch type (ORPHA:163976, frequent)
- PROK2 (prokineticin 2): Normosmic congenital hypogonadotropic hypogonadism (ORPHA:432, very frequent)
- PROKR2 (prokineticin receptor 2): Normosmic congenital hypogonadotropic hypogonadism (ORPHA:432, very frequent)
- RBBP7 (RB binding protein 7, chromatin remodeling factor): X-linked spermatogenic failure 9 (OMIM:301137, 2/2)
- RBM28 (RNA binding motif protein 28): ANE syndrome (ORPHA:157954, frequent)
- SEMA3A (semaphorin 3A): hypogonadotropic hypogonadism 16 with or without anosmia (OMIM:614897, 2/2)
- SLC39A4 (solute carrier family 39 member 4): acrodermatitis enteropathica (OMIM:201100)
- SMARCB1 (SWI/SNF related BAF chromatin remodeling complex subunit B1): Meningioma (ORPHA:2495, frequent)
- SMARCE1 (SWI/SNF related BAF chromatin remodeling complex subunit E1): Meningioma (ORPHA:2495, frequent)
- SMO (smoothened, frizzled class receptor): Meningioma (ORPHA:2495, frequent)
- SOX9 (SRY-box transcription factor 9): 46,XX sex reversal 2 (OMIM:278850, 2/2); 46,XY partial gonadal dysgenesis (ORPHA:251510, very frequent)
- SPRY4 (sprouty RTK signaling antagonist 4): Normosmic congenital hypogonadotropic hypogonadism (ORPHA:432, very frequent)
- SRY (sex determining region Y): 45,X/46,XY mixed gonadal dysgenesis (ORPHA:1772, occasional); 46,XY partial gonadal dysgenesis (ORPHA:251510, very frequent)
- SUFU (SUFU negative regulator of hedgehog signaling): Meningioma (ORPHA:2495, frequent)
- TAC3 (tachykinin precursor 3): Normosmic congenital hypogonadotropic hypogonadism (ORPHA:432, very frequent); hypogonadotropic hypogonadism 10 with or without anosmia (OMIM:614839, 2/2)
- TACR3 (tachykinin receptor 3): Normosmic congenital hypogonadotropic hypogonadism (ORPHA:432, very frequent)
- TERT (telomerase reverse transcriptase): Meningioma (ORPHA:2495, frequent)
- TRAF7 (TNF receptor associated factor 7): Meningioma (ORPHA:2495, frequent)
- VAMP7 (vesicle associated membrane protein 7): 46,XY partial gonadal dysgenesis (ORPHA:251510, very frequent)
- WDR11 (WD repeat domain 11): Normosmic congenital hypogonadotropic hypogonadism (ORPHA:432, very frequent)
- WT1 (WT1 transcription factor): 46,XY partial gonadal dysgenesis (ORPHA:251510, very frequent)
- WWOX (WW domain containing oxidoreductase): 46,XY partial gonadal dysgenesis (ORPHA:251510, very frequent)
- ZFPM2 (zinc finger protein, FOG family member 2): 46,XY partial gonadal dysgenesis (ORPHA:251510, very frequent)

Phenotype: Decreased serum testosterone concentration
Identifier: HP:0040171
Synonyms: Decreased serum testosterone level; Decreased serum testosterone levels; Low serum testosterone level; Low serum testosterone levels
Parent terms: is a Abnormal circulating testosterone concentration; is a Decreased circulating androgen concentration
